TG(18:3(9Z,12Z,15Z)/20:5(5Z,8Z,11Z,14Z,17Z)/18:3(9Z,12Z,15Z))
Homo sapiens, Harmonizome dataset HMDB Metabolites of Enzymes

Link: http://www.hmdb.ca/metabolites/HMDB55330
Set type: metabolite
Association: protein-metabolite associations by manual literature curation
Measurement: association by literature curation

Genes (34):
APOA1, APOA4, APOA5, APOB, APOC3, APOE, CD36, CEL, CES1, CETP, CPT1A, CPT1B, CPT2, DGAT1, DGAT2, LIPA, LIPC, LIPE, LIPF, LIPG, LPL, MGLL, MOGAT1, MOGAT2, MOGAT3,
MTTP, P4HB, PLB1, PNLIP, PNLIPRP1, PNLIPRP2, PNPLA3, PNPLA4, SLC27A1
